GO0002474 antigen processing and presentation of peptide antigen via mhc class i
Mus musculus, miEAA, miRWalk GO mature

microRNAs (2):
mmu-miR-324-3p mmu-miR-122-5p
